Set: hsa-miR-4709-5p
Species: Homo sapiens
Database: Harmonizome dataset TargetScan Predicted Nonconserved microRNA Targets
Link: http://www.targetscan.org/cgi-bin/targetscan/vert_70/targetscan.cgi?mirg=hsa-miR-4709-5p
Set type: microRNA
Association: target gene-microRNA associations predicted using nonconserved miRNA seed sequences
Measurement: association by computational motif search

Genes (405):
CABLES1, SCG2, DMAC2L, PRKX, POLR1B, IDH1, KRTAP13-2, ACSM3, ZFR, TMPO, PKHD1, MED4, HSDL1, PRAME, NOD2, ARL1, KBTBD4, NCKAP1, OR12D3, BCOR, KMT5B, SLC37A3, TMEM202, ARL13B, SMC1B,
CALM2, SPIRE1, SLC36A3, RND3, GART, GORAB, IKZF2, USP29, PACRG, ESYT3, PIK3AP1, OTOGL, EPB41L4B, DTWD1, MAML2, PRR23C, AARD, SMAD1, IMMT, TEX101, SCGB2A1, SNURF, GAN, NHLRC1, NSUN7,
POU2F3, PSMD10, CCSER1, TRIM43B, RPS6KA1, OSBPL2, GPD2, SRPRB, NEUROD6, UTY, TRIM43, NT5C1B, CHST9, NUP62CL, KRT40, SECISBP2, EMG1, BCLAF3, AMMECR1L, LARP4, FPR3, ATP6V1C1, RHOT1, RALGAPB, AP3M1,
SOSTDC1, PLN, PDE12, GMNN, PENK, DDO, SOX17, TRIM4, RALYL, EID2B, TUBB2A, MMP13, LIX1, EML4, SLC39A10, SIRT3, PSMD1, HAUS6, ECHDC1, GXYLT2, GIT2, PIEZO2, NR3C1, ZNF648, FAM216B,
CFL2, PARP11, CUX2, SIM2, CNOT4, ZNF605, ZNF337, C3orf62, PPP1CC, SPIN2A, SPIN2B, NMT2, CD40, ERBIN, HIVEP1, SND1, MMS19, ADGRG2, TTN, CPNE2, HOXA9, NEIL2, FUNDC2, ODR4, SLC35E2B,
SLC35E2A, TPK1, DEUP1, AFF3, MAPK9, ANKH, TMEM68, PCNP, ZNF831, NOP14, GGA3, BRCC3, LEMD3, UPK1B, BMP8B, UBE2A, VAMP3, PLCH1, TBX18, UNC5CL, CFAP418, MLKL, SNX6, EHD1, NAV1,
RASA1, ZFP36L1, ANO5, MMP28, ACYP2, DNAAF2, ANKRD10, ACOT13, EPDR1, SUPT4H1, TMEM161B, SNRPE, KLHL8, SLC22A15, CEP63, ABHD3, EXOC2, GUK1, RTKN2, CLASP2, GFRA2, CFAP44, DNAJC18, PLD5, CMTM3,
CNDP2, SAFB2, CNTLN, B4GALT6, UGT2B4, NCK1, VGLL2, NARS2, ARHGAP42, DLG1, DDX18, AGFG1, TTC39B, RAB3GAP1, S100A2, CAMSAP2, ZNF404, HGF, SLC17A8, OR13A1, LSG1, PDXDC1, ZC3H6, SEPTIN2, PCDHB15,
CCDC144NL, GPI, ARID1A, FUBP3, SP110, CCDC73, ATPAF1, WDR20, CS, DPH6, TBC1D9, IL1RAP, NF1, TRPC4, WDFY2, TMPRSS15, CCNB1, BNIP3L, SHMT1, NRG1, F3, ROCK1, EP300, TMEM268, ZMYM4,
WDR11, NID2, NCOA6, TUBB2B, EP400, NUDT11, LRRC4, ARHGEF7, SPA17, TBL1XR1, FIGN, ZNF200, ATP6V1H, SLC3A2, MYLK3, ARPIN-AP3S2, ZFP64, CST9, NR4A2, SERPINB7, CHIT1, KCNC2, IL18BP, TP53, ARPP21,
AP3S2, PPP1R26, CSF1, ALDH6A1, DDX39A, TBC1D1, GJB6, SMIM15, STAU2, TBC1D23, MACROH2A1, ANKRD6, NYAP2, MLLT3, ZNF850, ARL5B, STK16, GUCY1B1, RPS6KB1, SFRP4, PGAP4, TMEM245, IRX2, CIRSR, DNAJA3,
BMP2, GADL1, FAM151B, TMEM128, BIVM, ZBTB39, TFRC, YIPF5, NLN, RAD50, B3GALT2, BCL2L14, UBE2G2, BBS7, ITGA6, RHOBTB1, FRS2, HYCC1, TIA1, DFFA, RSBN1, C10orf67, ZNF197, ADPRHL1, PLS1,
SMC2, CC2D2A, PYGO2, CEP44, SNX13, SLC16A1, FANCM, OSBPL8, UCP3, EMC4, ZNF766, LARS2, ILDR2, TRIM25, C9orf72, RBM33, CD58, SLC35A1, C2orf69, ANGPT1, PHACTR3, EDARADD, PTGFRN, SLCO1A2, CHN2,
ERAP1, WWC1, FGL1, ZNF654, WDR72, PPFIA2, ATP6V1D, TMEM35A, PLEKHG1, ZNF805, NSFL1C, GAD1, ZXDA, GDAP2, CASP3, NTF3, PLPP7, OTX2, TMEM52B, GCNT1, YPEL5, ZC3H7A, G3BP1, DIMT1, RAD52,
EXD2, ELOVL6, TMEM258, CEP128, IMPG2, RGS2, ARL14EP, ZDHHC20, REV3L, GBP4, CHODL, PLAA, ZNF470, BBS2, RALGPS2, FAAH2, WWC2, ATAD1, CRY1, NEDD9, ZDHHC21, PPARGC1A, TMEM14EP, MIER1, CEACAM7,
APPL1, PPP4R1, GNG10, TENT4B, CHFR, TFB2M, DNAJC25-GNG10, RASSF8, MACROD2, E2F6, ZNF561-AS1, FBXL5, FAM135A, POLR2D, VAPB, PPHLN1, ZNF677, LDAF1, TEFM, SMIM18, PFAS, CTAGE1, CDC14B, ADNP, MICOS10,
ARFGEF2, DLL3, GRIA4, SRPK2, ATPSCKMT
